Compound: ethoxzolamide
Species: Homo sapiens
Database: DSigDB
Evidence: text mining of abstracts

Genes named with it (2):
- MINDY3 (MINDY lysine 48 deubiquitinase 3): PMID 21330147, 21253860, 20008827, 22676044, 21124840, 24127518
- SLC25A20 (solute carrier family 25 member 20): PMID 20533306, 22076132, 24667858, 20300744, 22538240, 23297731
